Gene list: GET complex
Species: Homo sapiens
Database: Enrichr library Jensen COMPARTMENTS
Set type: proteins located in a subcellular compartment
Resource: http://compartments.jensenlab.org/

Genes (47):
VKORC1, CYP4F2, MTHFR, DCTN2, PDLIM5, UGT1A6, GPR176, UGT2B15, SEC13, SLCO2B1, CYP2C19, KDELR1, DPYD, CYP2C8, LMAN1, TPMT, KIF5B, GATM, PYY, GOLPH3, KIF6, SLC22A2, GET3, ATP5PF, BRCA2,
HAND2, TCF7L2, MLN, DNAJB1, RET, CYP2C9, UGT1A1, ELF3, GHRL, SCFD1, GET1, STX18, PDCL2, CYP2D6, GCG, CAMLG, TP63, UGT2B7, PDCL, SLC15A2, CYP3A5, UGT2B17
